Organism: Homo sapiens
Source: ChIP-Atlas target genes
Method: ChIP-seq peaks within 1 kb of the transcription start site, averaged over public experiments; at most 1,000 genes are listed

Genes ranked by mean peak score (480):
SPATC1L, RBM48, PEX1, SP2, DNM2, SFSWAP, PPWD1, CENPK, SUPT7L, SLC4A1AP, NUP214, ZNF830, CCT6B, GET3, SP1, RAB5B, RBM42, UBE3B, EVI5L, NAGPA, SMG8, TRMO, GPATCH3, LRCH4, FBXO24,
NLK, SLC25A25, NAIF1, CIC, OSBP, PER2, ERAL1, IDH3B, ZNF687, WASHC2C, VPS50, HEPACAM2, GATB, MED24, VMA12, POLDIP2, SLC25A53, EIF2D, SUMF1, SSNA1, ANAPC2, NGDN, RFX1, TRIAP1, RRP15,
KHSRP, NDUFS3, KBTBD4, ZC3HC1, TMEM242, XAB2, DNAJB12, GTF3C5, SPNS1, HBP1, TOM1L2, DRC3, MTBP, MRPL13, ABT1, ATP5F1B, CACTIN, WDR74, FLAD1, CCDC59, TFPT, PRPF31, SAP30BP, RECQL5, RBM19,
ANKHD1-EIF4EBP3, ANKHD1, COPS7B, VPS33A, NOL8, CENPP, ZNF408, ARHGAP1, CRY1, KAT5, CWF19L1, VIRMA, ZFYVE26, ZBTB45, ABHD2, AK2, ZNF165, RAB11B, MAF1, SUPV3L1, ISY1-RAB43, ISY1, PSMB7, HEXA, ATG14,
HNRNPL, KAT6B, MED6, DCAF7, POLR3F, DZANK1, IPO11, MRPS15, C8orf33, HAGH, FAHD1, COMMD4, SPSB3, SIRT4, TEPSIN, NDUFAF8, NEURL2, CTSA, ALKBH7, PIH1D2, NKAPD1, EIF3F, SLC35B1, LAMP1, WDR83OS,
WDR83, WASHC5, NSMCE2, OAZ3, MRPL9, MRPL39, STT3A, STX18, POLR2J3, TRMT61B, PPIL4, SPAG7, STIP1, TBCK, RIMOC1, AIMP1, SSBP1, ZNF561, NFATC2IP, RPTOR, CDC23, GPR108, TNPO3, MRPL45, PWWP2A,
GTF2H4, COMMD9, DDX41, FAM149B1, ECD, DIABLO, TSR2, LARS2, TOP3A, SMCR8, PUS10, PEX13, CDK11B, MAP3K7, PPT1, YIPF2, TIMM29, KRR1, ZDHHC6, VTI1A, EIF2AK3, TMEM208, FBXL9P, TCERG1, NUP155,
TRMT1, TSLIG2, TSN, LMAN2, MTOR, EIF1AD, BANF1, ZSWIM3, ACOT8, TMEM203, NDOR1, ALG1, MRPS18C, HELQ, YJU2, DOLPP1, RAD51AP1, FERRY3, CRBN, UQCC1, TIMM22, TRAPPC6A, BLOC1S3, NOC4L, DDX51,
TOMM22, ZNF143, TMEM128, RANBP6, PHF5A, NUP160, ACO2, DUS2, DDX28, SMG7, SREK1IP1, CWC27, DDX23, CCAR2, TBL3, POLR1H, HDGFL2, RNF5, AGPAT1, EMC4, BLOC1S1, NXT2, SNRPC, POLDIP3, PRMT1,
RBM8A, GTF2H3, EIF2B1, TMX2, MED19, TRIP4, MRM3, GLOD4, MRTO4, EMC1, TTI2, FBH1, ANKRD16, PEF1, NOC2L, FBXL12, DMAC2, TOMM40, CWC25, DDX49, COPE, ECE1, UQCC4, PPIL2, AARSD1,
TEF, FAM204A, SEC13, PSMC3, ZBTB3, BABAM1, METTL13, DBP, ZMAT2, KMT5C, TM9SF4, LIN52, ALDH6A1, COL6A1, ZFAND2A, ZNF595, PHF19, MRPL1, DNAJC11, ANP32E, NDUFB3, HYCC2, SENP1, PFKM, ZCCHC24,
MRPL55, TRAF2, CRY2, TMEM160, WASHC2A, FAM162A, MIX23, FANCD2, DCTN4, CDKAL1, TMEM98, NMNAT1, LZIC, RFXANK, BORCS8, TBC1D10B, MYL11, DOHH, CENPA, MRPL21, IGHMBP2, TRUB2, COQ4, UBIAD1, GATAD2A,
VPS52, RPS18, LSM5, TSR3, GNPTG, TMEM41A, PSME3, WDR24, MZT2A, PODNL1, DCAF15, SEPTIN5, VPS11, PEPD, C12orf43, ARFGAP2, HNRNPC, CYTH2, HPS5, GTF2H1, NDUFS7, H2AZ2, OXNAD1, EIF4A1, DPH3,
CSTF2, USP17L5, USP17L30, USP17L29, USP17L28, USP17L27, USP17L26, USP17L25, USP17L24, BRD7, BPGM, NUF2, FOXK1, C22orf39, KDM4B, DNTTIP2, NOP16, HIGD2A, FEM1A, SMU1, RBM28, MRPL53, AP1G1, URM1, KCTD5,
NPM3, AURKAIP1, ZNRD2, ZCCHC4, TMEM101, DNAJC30, BUD23, RPS28, PLK5, NDUFA7, BRF2, CEP192, ALKBH3, MRPL27, EME1, BRIX1, ABCB8, NDUFAF2, ERCC8, NRSN2, ENSA, EDC3, DHX40, RPS8, TSFM,
SLC25A42, SMPD4, MZT2B, MED23, DHDDS, CASC3, HAX1, GPR137, CDK11A, FASTKD2, SF3B5, PUM3, CCDC187, PPP1R3F, OCA2, NDUFB5, MRPL47, TOM1, TMEM126B, DLG2, MOCS3, MFN2, DPM1, PDCD7, PAK1IP1,
C6orf52, KAT7, MTMR4, ZNF576, IRGQ, ADGRG1, TPP1, SIKE1, ADPRS, TACO1, NUP107, G3BP1, TIMM21, NHP2, LYRM4, FBXO15, FARS2, TOP3B, PCGF3, SETD3, NDUFAF1, MKS1, CCNK, RTTN, NR6A1,
EFTUD2, DNAAF19, SRPRA, P2RX6, BTN2A2, POLA1, PINX1, TBXA2R, ZNHIT6, VANGL1, TBX1, SPACA6, IFT56, GCDH, ZNF17, UBE2I, SPRING1, RNFT2, ESPNL, COX16, U2SURP, MRPS11, MRPL46, ITGB3BP, EIF4B,
EFCAB7, STX16, CWF19L2, MTIF2, MOSPD3, SIN3A, MED20, BYSL, STX2, ATXN7L2, ATP6V1C1, CBLL1, ZNF529, CRKL, EBF1, LENG1, NUP42, NFX1, CCDC174, ZSCAN22, HACL1, BTD, SAMTOR, SP8, ZNF181,
RAB7B, FAF1, C19orf53, NBPF1, TBC1D22A

Factor: YBX3 (Y-box binding protein 3)
